Organism: Arabidopsis thaliana
Source: AGRIS AtRegNet (part 4 of 4)

DAP-seq targets, PMID 27203113, continued:
HDG1, AT2G14415, AT5G59700, AT1G09995, AT4G10810, APG5, TET4, AGL28, UMAMIT34, NLP7, AT5G62900, PIE1, MYB59, AT5G44270, PSAD-2, AT4G39280, FUT6, AT2G31740, ACS10, AT3G01830, AT1G47320, CAT7, AT5G61100, AT4G07430, NUDX26,
TGG2, AT5G50010, AT4G36850, 3xHMG-box2, MAPKKK19, LWD2, AT5G43410, MLO14, AT1G22440, AT4G10680, HSI2, AT3G45070, AT3G26730, AT2G30000, AT4G06549, AT5G39380, RTFL16, AT2G01820, AT5G56070, Cand3, AT5G59740, CRD1, AT3G12870, AT5G43460, AT5G65520,
AT1G59880, AT4G40065, AT4G22180, AT1G72140, AT3G11590, AT5G10730, PIN7, SCPL13, AT3G59270, AT1G16500, AT5G29629, AT5G05010, MOS4, NET4A, AT5G40450, AT1G79100, AT3G27968, GA2OX2, AT5G37960, AT1G06923, AT3G44670, AT5G55040, AT5G48655, AT2G47200, ATPC2,
AT4G35905, AT2G37975, RBCS3B, AT5G40910, AT5G67390, AT2G33410, AT4G08136, AT3G60730, AT3G29050, ERD4, AT3G16580, SULTR3;4, AT1G66060, ADR1-L2, BAS, AT2G25950, AT1G60480, AT1G43270, MAN7, AT5G48550, NADK3, MIOX5, AT1G08310, AT2G42390, AT1G53460,
NEK6, AT4G04200, GAUT12, AT1G08750, AT3G42728, AT3G29220, AT4G23380, IDD12, GIP1, AT1G63300, AT4G15520, BGLU19, AT5G64490, CYCB2;3, MYB3R-5, AT1G44542, AT3G07790, GOA, AT3G53430, UPF3, AT1G72820, LPAT4, AT4G11550, AT2G40130, HT1,
AT2G38152, AT3G48980, AT5G09445, AT4G16230, AT1G08900, MUR1, GH9A1, PRT6, AT4G31980, AT2G41480, AT2G04280, ERL1, AT2G37130, scpl39, NMT1, AT3G13433, AT1G49330, AT5G25070, AT2G42320, AT5G40460, AT5G56975, AT3G10439, AT3G18215, AT1G12990, SGT,
VPS28-1, AT5G09850, AT3G30715, AT5G55690, AT5G35890, AT1G07440, AT4G08670, AT1G01490, AT1G61050, AT1G22140, AT2G35920, AT5G51795, AT1G52140, AT1G04030, AT5G49170, AT2G07620, AT1G27620, AT5G41614, AT4G37660, HDA18, OCT4, AT3G60300, AT4G08230, AT4G13760, AT2G22030,
AT4G31490, VFB2, AT1G71865, LPP3, AT1G74770, TRM23, AT4G07803, BGLU47, AT1G26160, AT4G04293, CAD1, AT4G17790, LUL3, AT3G21460, AT4G09630, AT1G04425, AT2G38980, AT1G34110, AT2G23834, AT5G06380, CDC6, AT1G17830, AT4G32670, ASG8, AT5G15980,
RUP2, AT5G35926, AT5G01130, AT5G17410, RAV1, DEAR2, AT1G37045, AT3G33166, AT5G38390, AT3G60580, AT5G22340, bZIP23, AT5G07572, FTSZ1-1, AT4G08240, TPS10, EMB2770, AT4G23432, AT1G42530, PRORP2, AT5G25590, RR17, AT4G22610, ESP1, AT1G63720,
AT1G10090, AT2G36500, AT1G71140, SGF29b, AT5G48240, AT2G02148, AT3G43250, SUS5, CSLC04, AT4G19570, AT3G14830, SUT4, AT2G46550, AT4G33800, AT4G17800, AT1G19373, AT3G11490, AT2G24513, MLO8, AT5G34560, AT2G33160, AT5G61970, RLF, HCC1, TPS4,
HCF164, CYP78A10, AT2G27480, AT5G02700, AT4G37210, AT5G06540, AT2G32040, AT4G19630, FH6, BSL3, AT4G38980, AT1G09483, AT2G16005, AT1G10530, AT5G49000, AT2G42550, SMU1, AT5G35076, AT1G49050, AT2G14440, AT3G15220, AT5G45580, AT1G43630, AT2G34020, AT5G07710,
AT3G59440, PI-4KBETA1, AT5G58880, SEP1, FDM5, ACT11, AT1G77620, SLP2, PSK2, AT1G60075, AT5G06440, AT5G60710, AT3G53400, BPC4, AT5G44375, WRR4, AT1G32810, AT1G47565, APRR2, G3Pp2, MLO12, AT4G13500, SS2, AT3G20370, AT2G41330,
AT3G14890, AT3G49730, AMSH1, AT2G20562, GALS1, UGD3, AT4G31441, RCN1, AT1G66890, SEC1A, AT4G29650, AT3G21010, AT2G42040, OS9, AT1G54590, YUC1, AT1G73655, RPSAb, AT1G22190, AT4G32480, AT5G24915, STN7, MAPKKK21, AT1G67390, AGL30,
AT2G17240, AT4G21630, AT1G20920, AT5G27990, AT3G23690, AT1G72160, AT5G48830, MIPS3, CYP71B36, AT3G13590, AT4G02800, AT1G17940, AT1G20590, ZIP8, AT5G46710, AT3G29783, RING1A, AT1G56460, AT1G68470, AT3G57580, AT1G21340, TIFY7, AT3G02510, PUB18, MUR4,
AT5G50805, AT1G75295, AT5G20310, TPR2, AT3G42556, RST1, AT2G05530, SYN4, APRL7, AT1G34405, AT2G41450, AT1G20790, GCL1, AT1G37095, ORC2, MUB6, AT1G19710, PLL2, AT1G34770, ERF5, NHL3, AT3G43955, AGL83, PAP5, AT2G44500,
LBD5, AT3G44080, AT4G28570, ARD4, AT3G62260, SK32, AT2G44770, AT4G10400, AT1G28540, MEE23, AT1G20600, AT1G25480, AT1G52870, HR1, PTAC14, AT5G27970, STP14, AT1G75460, AT1G71980, AT1G16250, AT2G43255, RABA4B, AT5G03545, RCAR3, AT1G34570,
AT5G32450, AT1G03670, AGO10, AT2G33815, AT1G69730, BGLU28, AT5G63440, AT1G67455, AT5G15950, AT4G01270, AT1G37110, MC4, MEE16, TGA3, TTN10, AT2G35382, CLC-C, NF-YC8, FKBP13, AT2G17880, AT2G23900, AT3G61690, CNX7, AT3G44035, SPO11-2,
ARK2, AT4G30180, TAFII15, AT2G43140, AT1G30680, AT3G25750, CAX1, AT5G34460, FLS1, AT1G11160, EDA8, AT1G48510, BZIP49, AT3G01210, AT1G66300, AT1G10610, PIRL6, AT1G63240, SLAH2, RR2, AT5G54010, AT2G25150, GATA20, AT3G07690, AT5G18255,
SUS4, emb1997, AT5G15060, AT3G28850, MAC5B, AT3G62240, VPS15, AT2G31005, AT3G17365, AT2G43560, AT4G07786, AT2G45500, AT5G17000, AT2G37510, AT4G09840, AT1G53440, AT4G01640, NAC100, AT1G59740, GLR2.5, AT3G49890, AT1G02540, STI, CHL, BLH7,
AT5G54830, AT5G35970, UPS2, YSL3, AT5G46900, AT2G15260, AT2G39590, BGLU11, TRM13, AT5G11880, STH, AT5G42640, AT2G44510, AT5G65170, CP33, AT4G35870, AT4G26095, UVR8, NRPB6A, GIL1, AT1G18610, AT1G31850, AT3G24110, AT1G21323, AT3G30733,
AT1G18830, AT2G07780, AT1G23940, CRK38, AT1G11608, AT4G07339, AT4G33945, AT5G05240, AT1G57770, AT5G21940, AT1G22700, AGL21, COL4, IPK1, AT3G17900, AT3G61723, AT5G06590, MMT, AT1G54200, AT1G54530, AT1G30200, AT5G41250, AT5G28886, AT5G28410, ABCF1,
AT4G33660, AT5G64450, AT3G32164, AT5G60090, AT5G26290, AT5G17980, BZIP25, AT2G11600, AT3G07900, GSTU3, SEP2, AT3G07260, IAA14, AT5G23930, AT5G13030, PSAH2, AT1G10865, ARF1, AT4G07662, AT1G21475, AT3G28153, AT4G23000, PAO4, AT3G19990, AT5G46600,
PFK5, XTR6, AT1G29180, AT5G12400, PUB9, AT2G43490, ProT3, AT5G19165, AT4G08610, AT2G20230, AT1G54217, AT3G58080, AT4G07990, GSTU22, AT4G24860, AT1G68670, AT1G80290, AT5G23610, AT1G55000, AT1G20970, AT1G64370, GolS1, AT5G09910, AT4G18970, TES,
AT5G48790, P5CS2, AT1G16800, SUS2, AT3G55710, AT5G02690, AT4G33780, ORA47, AT2G37880, XDH1, AT1G78895, AT1G62530, AT2G13463, AT1G70960, AT4G05260, WAK3, AT1G34480, CRF3, AT2G23870, AT3G42178, AT5G48420, AT2G27520, AT2G07630, TET10, TEM1,
CNGC1, RECQ4A, XBAT34, AT1G23160, AT1G20570, AT5G07850, AT4G33550, AT2G20270, AT1G42635, AT4G30830, BAC2, AT5G01350, AT3G16330, AT3G21670, AT1G49700, AT1G67238, RPA70B, EMB1873, CP1, PPC2, AT3G53840, CYP709B2, AT4G25410, AT4G28815, AT2G29660,
FEZ, AT1G24220, AT3G16070, AT3G14205, AT4G20350, AT5G45410, AT4G27350, AT3G13130, MIR172d, AT2G17460, SCAMP3, PMEAMT, AT3G43622, AT4G08530, AT3G27340, AT5G08310, TPR13, AT1G44760, AT1G13200, AT5G60460, FAR8, AT1G43570, ATGA2OX1, AT3G55258, BON2,
GS1, AT1G42490, AT4G03420, AT1G73950, AT4G03945, AT5G65910, GUT15, AT3G20430, SWEET11, AE7, AT1G01240, AT4G22760, AT3G23390, AT4G02005, AT4G01328, AT5G24190, AT5G54620, AT3G59570, AT4G12650, AT2G19200, PP2C74, SDE5, AT2G30940, SFH3, CRK41,
AT2G27720, AT5G50423, AT4G17998, RAP2.1, AT2G21930, AT4G14280, AT1G74680, POLA2, AT2G41060, AT1G22120, AT2G42470, AT4G04960, TSO1, EICBP.B, AT5G53800, AT5G20790, AT1G01570, AT5G56890, AT3G29515, ALIS1, CYP86A4, AT1G25520, AT4G02580, AT3G12915, AT1G12810,
bHLH39, AT3G06150, AT1G62935, AT3G17845, ATL3, AT5G51280, AT2G23171, AT5G59650, CYP707A2, HYD1, AT5G05070, AT2G15360, PRA1.B2, AT2G46060, NAC066, AT4G32080, AT1G26400, AT1G42090, UBP17, AT4G22790, AT2G41710, AT4G15720, UPM1, AT1G50630, RRC1,
OVA6, SOS3, ERG28, QS, LBD14, FBA2, AT5G28310, AT4G21705, AT2G37960, XTH2, MTK, AT3G13010, AT3G59150, PAP28, AT1G28510, AT2G16380, TRN1, AT2G45340, IAA19, AT1G69660, BRX, AT4G15715, AT1G08270, SLP3, LINC4,
AT5G06970, AT3G63233, PIRL5, AT5G34863, AT3G07670, AT1G50880, AT2G25690, INO80, PLL3, AT4G02100, AT1G49900, AT5G42500, KING1, DOGT1, AT3G27325, AT1G80960, PCME, AFO, AT1G63205, AT4G29610, OZF1, AT3G09360, AT4G09760, RWA4, AT3G21390,
AT4G14300, AT4G38870, ABCG31, CHLI1, AT4G01865, NUDT6, AT1G49180, AT3G29156, AT1G31540, AT1G75710, AT5G03440, NPC3, MIR156a, AT5G11480, AT1G10490, AT5G06278, AT5G15000, RPA32B, AT4G13110, AT5G41750, AT1G22040, AT2G04045, COBL6, AT3G32925, CYCT1;4,
AT5G39890, AT4G14740, AT1G02380, AT3G18960, AT2G38820, CNGC13, AT4G38495, AT5G67490, AT5G63630, BAT5, AT2G40095, AT3G53810, AT1G50190, PBS1, CYP735A2, AT1G70430, AT4G36032, AT5G44973, AT4G20290, AT4G02170, AT3G58140, EMB1270, AT1G64142, POP2, AT1G69990,
AT1G63140, WRKY9, MEE3, AT2G46787, TOR, AT2G25650, AT5G64480, PHYC, AT2G41050, AT3G17230, AT4G30990, AT5G17740, CUL4, ACR4, AT3G09080, ABCC11, AT5G58640, AT4G06530, AT3G48240, AT4G29920, UBP1, EMB976, NHX4, AT5G41550, AT3G15980,
PID, KAC2, ORC5, AT1G13750, AT3G42203, AT3G17800, TOP3A, AT2G43830, AT2G43630, RMV1, EMB3113, NRT1.8, AT2G36261, RABA5b, PFD3, HAM2, AT5G26690, MIR165a, AT3G44160, AT2G29770, AT3G42770, AT1G65280, AT4G06682, RAC10, AT1G66210,
AT4G30490, AT4G10440, AT3G16040, PUM12, AT2G20560, LOG8, AFH14, AT3G07660, PDLP8, AT3G42140, XTH18, ATSAC1B, AT3G07030, AT1G15030, ABCC13, CKX5, NRAMP3, AT5G53730, SPA2, AT2G01900, AT5G15640, SAR1, AT5G02970, AT5G03580, AT2G18330,
AT1G61310, SDG4, AT4G15955, UBP9, GTR1, AT4G07932, AT5G04045, AT3G52003, RBOH F, NAC086, ALC, AT2G01422, ETFQO, AT3G44215, CDS2, CCR3, AT5G64501, AT3G62350, HSP93-III, AT5G30189, AT1G62410, AT1G56640, AT3G15040, CAM4, EMB2756,
AT4G07324, AT1G69828, AT4G14250, AT1G01910, AT5G24710, AT2G02870, AT3G12210, ESE3, AT1G69470, AT1G52120, AT4G14920, AT3G55780, AT4G03450, UVI4, AT2G44120, AT1G20540, ALDH11A3, AT4G32475, AT1G09200, EYE, EXO70H5, AT1G66850, CPK15, CLA1, XT2,
AT1G01670, AT2G22795, SCL1, DPBF2, AT1G28090, AT1G12938, AT4G16355, CYCA3;2, AT1G78280, NPR4, AT1G13730, AT3G52520, AT1G73630, AT5G40810, CK1, AT4G27580, AT1G65940, TGA1, AT2G34760, MIF1, AT1G18770, AT3G42837, AT2G21390, AT1G01073, AT2G12160,
PHB6, AT3G47210, AT3G32962, AT5G47030, AT4G12230, AT2G21520, AT3G12545, MEE56, PHB5, AT1G43810, RBP-DR1, AT1G72810, AT2G27610, SAMBA, LCR5, AT4G09360, AT4G00670, FAR1, AT3G61670, AT5G22555, AT2G05084, AT4G30872, AT1G35745, AT4G16660, AT2G15340,
AT2G13500, AT5G53960, AT2G24830, AT2G26100, AT1G14688, AT3G18880, AT4G05160, AT2G12407, AT1G55475, AT1G53420, AT5G67385, AT2G13990, AT2G11462, MAN2, STS, AT3G30803, SAL2, BOU, AT2G18480, AT5G13090, NDA1, AT5G50011, AT3G24093, RS2Z32, SYN2,
AT4G07675, AT5G41510, PFA-DSP4, AT5G54210, AT4G27120, SLAH4, LCR66, AT5G12000, AT3G22980, AT1G05894, AT2G05600, AT3G09050, AT4G21323, AT5G35960, AT5G15940, MIR169g, CIP7, AT2G15710, AT3G22030, ABC4, AT5G11960, AT1G69070, AT4G03505, ABCI14, AT3G49510,
AT4G19980, NET3C, AT2G24130, AT1G13930, AT2G15128, AT3G46666, AT1G67950, SAC3C, WAVE2, AT3G18145, AT2G21290, AT3G24530, AT2G42885, AT2G35360, NEK2, AT1G11490, ASIL2, AT3G05280, ETG1, AT1G21740, AT1G13630, RABH1c, AGT2, AT3G31630, MAKR3,
MIOX1, AT3G61028, AT3G19740, AT4G33850, AT5G50150, AT5G56400, RS31a, AT3G28770, AT5G08570, AT2G20590, EXP3, AT2G29830, AT3G50550, SUMM2, THA1, AT1G11440, OPT6, AT2G24625, AT5G25210, AT2G14520, CYP86C2, CYP71A19, AT4G06670, AT2G20480, AT5G15790,
AT5G28940, AT1G68600, AT3G05936, LOG2, PPD1, ATCS, AT1G62370, ALDH2B4, AT1G43005, ALDH3F1, AT2G13190, ATG18C, AT3G59415, CYCD1;1, AT5G35604, AT2G45610, ENODL10, NHX5, AT4G04690, AT2G32295, PAP1, RTV1, AT3G11690, CAF2, HVA22K,
AT5G56325, AT5G43680, AT5G20030, AT5G52890, SHV2, EER5, AT3G42190, AT1G19110, AT3G59180, AT1G67700, AT2G46050, AT2G34300, CNI1, IDD11, AT2G27385, AT4G26660, AT2G12408, AT5G37240, AGF2, AT5G66600, AT1G51055, AT1G66610, AT3G28865, SAUR36, AT2G16595,
AT5G51420, AT5G50360, AT2G05760, PAP26, CCB4, AT1G22100, AT3G49060, KCO3, XXT3, AT1G26130, AT5G56061, BCAT-2, AT5G62730, PRK4, AT1G74010, TAR2, PFN2, RKP, AT3G58400, SIM, AT3G10195, AT1G05960, ACD2, AT2G17170, DGD2,
TIL2, AT1G67060, AT1G14930, CLE25, AT3G42545, AT5G45440, GAD5, AT5G61940, AT5G09795, PAO1, AT3G57350, JASON, AT4G12290, CYCD3;2, OPR2, AT3G54190, AT1G68710, AT1G51380, PEX14, AT2G20030, AT5G12950, AT3G58210, WRKY2, AT1G62870, COL1,
MGDC, AT2G39490, AT3G49710, AT1G04290, AT3G57170, MC3, AT1G20823, RHA3A, APT5, AT5G64160, AT4G06609, AT1G60010, AT2G03630, SOS2, AT1G30290, PPC3, AT4G26670, AT1G36630, EXO70H8, AT5G22080, AT5G52605, AT5G41560, AT2G34655, AT1G07930, HAC12,
AT3G28923, AT1G36380, AT1G67850, AT5G28053, AT1G52450, AT5G01750, AT2G28330, ARA-2, PAL4, AT3G62080, AT2G36730, AT2G32970, AT5G65240, CYP705A18, AT1G07040, AT4G14805, TLP10, CYP79A3P, ADC2, AT5G15810, AT2G45870, AGL41, Phox3, PTAC17, AT4G15930,
MK, AT1G65295, ADCL, AT4G27100, AT5G11416, AT2G17070, AT5G18310, DML2, AT5G44572, TRM21, AT1G52090, TSBtype2, SYD, TNO1, AT2G17210, SOB3, AT2G01480, CYP706A1, AT4G00780, AT3G45252, MYB55, CESA6, CSLB06, AT5G27220, AT5G48130,
AT1G72510, AT1G80280, MIR156c, RBOHA, ALDH6B2, AT5G62080, TSD2, AT3G51120, NIT1, AT1G58265, AT3G33011, AT4G14730, LAF1, AO1, CHX25, ARASP, AT4G08360, MIR390b, OPT9, AT1G05520, AT1G36770, AT1G36730, AT2G25370, AT1G74330, PHO2,
MKK9, AT3G43900, AT5G33300, RCF3, MT2B, CPD, AT4G35850, AT1G25550, AT1G29660, AT5G38820, DRD1, AT4G03405, RNEE/G, AT1G10120, GPAT9, AT1G10682, NPC6, AT2G06555, AT5G44705, bZIP7, FRO5, SK13, AT3G28956, AT1G02475, AT2G27950,
AT5G38210, AT4G12830, AT1G79010, AT3G49055, GLTP3, AT1G09010, AT4G29100, THFS, bZIP19, AT5G13410, GALS3, AT4G04990, XIF, AT2G05845, AT3G06590, MIR775, AT3G51990, AT3G25597, ETFBETA, AT5G67220, AT2G44660, AT2G07486, AT3G03560, AT-HF, AT1G51340,
AT3G50170, AT5G22794, TPP2, AT3G30410, AT2G35658, RR13, AT1G56080, AT2G40081, AT1G21920, TOM20-4, AT1G64300, AT2G31945, AT4G09647, DGK7, NDPK3, IQD28, AT2G20080, GPAT5, CYP704A2, BRC1, AT1G72110, SCPL9, AT1G12411, AT1G12672, PMAT1,
ADK2, AT4G21865, AT3G03570, AT2G17140, AT1G29290, AT4G04692, AT4G04547, AT3G43835, AT1G54320, PIP2;4, RPA, RECA3, VAT1, AT1G54240, CYP96A12, SWEET4, AT5G06470, SEU, AT1G33740, CRF4, WRKY19, AT1G27430, CHX6A, DEG14, AT4G13030,
AT1G73460, AT3G17580, MYB4, AT2G17064, AT2G40440, AT4G03115, AT4G14370, AT3G29767, AT1G32410, AT5G08415, AT1G29870, AT5G66290, GH9B16, AT2G15250, delta-ADR, AT5G35918, WRKY45, AT1G75770, AT3G53235, AT5G16870, AT2G04500, AT5G53905, MIR396b, AT4G14358, LCV1,
AT2G32640, AT1G51440, CLT1, AT4G33140, TRM34, AT2G22460, AT3G61180, FKBP15-2, AAH, CHR40, KCS10, PHO1;H1, AT4G32470, FES1, AT4G28790, AT5G28145, AT5G36010, CYP78A7, AT5G52950, IWS1, AT5G03795, AT1G60680, AT1G25460, PSAE-1, HMGS,
AT1G27470, AT3G53950, AT1G72700, SPD1, ECT4, AT5G49380, AT5G28642, cwINV4, AT4G17620, AT3G44175, ATCRT1, AT4G01580, AT5G49430, AT3G32387, AT5G07310, AT3G08750, AT2G14430, AT5G11220, MAN1, PYL7, AT5G40847, AT2G24600, PUB8, AT2G38090, AT1G62310,
AT5G07360, EMB3111, ACLA-1, sks3, AT3G17750, AT1G03920, AT3G52100, AT2G32275, AT1G66345, IPT2, AT5G67200, AT4G10460, AT1G55830, TBL3, CYP71B34, AT3G31425, AT5G43745, EXPA14, AT3G30456, HSFB2A, NOXY38, AT4G20150, AT4G13160, AT3G46630, AT3G29820,
ASP5, AT3G22410, AT2G41910, AT3G01690, PS1, AT3G27860, AT5G51110, SEX1, AT3G13500, AT3G03870, NHL25, AT2G45135, AT3G13965, RNL, AT5G16130, AT1G24440, AT4G08406, AT5G09310, ALD1, AT2G47690, AT1G34070, AT5G40690, NUDT10, AT4G03480, EMB1586,
AZG2, AT1G27210, AT4G19450, AT5G54064, CYCB1;5, AT3G46614, AT3G18870, AT2G23790, PTM, AT3G59660, ATL2, AT1G26921, INDH, ERO1, AT3G52570, FAH2, AT3G22670, AT2G41415, NRT2.3, AT3G53960, AT3G26050, AT1G56040, AT3G45755, AT1G51480, AT3G57680,
AT1G71866, AT4G16630, AT4G33970, AT5G47490, CAT3, AT4G20420, CYP94C1, AT5G45690, LD, AT3G57640, JAR1, TUB2, AT2G03920, AT3G55870, BSL1, AT1G80620, AT5G57310, AT3G15935, RBL1, TPS02, AT1G63870, AT5G39220, AT2G33760, EME1B, UAH,
CYP78A6, AT2G25870, bZIP42, IQD26, AT5G45715, AT3G12981, SKU5, AT2G13460, SAP7, AT5G25300, ATMAP4K ALPHA1, AT5G57330, Mfl1, AT2G41745, AT2G41170, AT1G66940, AT5G33382, LINC3, AT4G10080, AT5G37590, AT4G00315, PEX19-1, AT4G00467, AT5G48490, AT2G06280,
GLCAK, AT1G13460, AT1G71015, ACD1, PRPL28, AT1G36622, GIS, AT5G18525, AT5G56460, RSZ22, AT1G35820, AT1G62770, YSL2, AT3G32940, MIR173, ACT2, CID6, AT4G09987, AT4G11270, AT4G37830, CKB4, AT1G72640, AT5G65860, GSK1, AT3G07090,
AT5G36300, AT3G45810, WPP1, AT3G56360, AT5G37210, AT5G59480, AT2G25640, AT1G51770, DGK5, AT5G53240, AT5G49525, NIA2, AT1G03106, AT4G20450, AT1G03210, AT1G61100, AT3G05320, AT3G22070, UXS5, AT1G03650, MET18, GS2, AT3G27329, GH9C2, AT1G51910,
AT5G16420, AT5G33402, AT4G08720, AT2G32240, AT5G65760, AT1G13000, AT3G42830, DWA2, AT5G47070, NAC101, TTL, AT1G25240, IQD30, AT3G06330, AT2G26730, SQP1, BZIP27, CLE6, AT3G57630, MYB105, AT2G42990, RSL1, AT5G56040, LPLAT2, SRS2,
AT5G48500, TOPP8, GDU6, AT3G19910, RLP37, AT1G31940, HDG4, AT5G25930, IMPA-2, ABCC3, ARFA1F, AT5G36160, CYP705A9, IAA7, AT5G27300, AT3G11860, AT3G28295, ABCG26, AT1G55615, PSAN, AT5G11130, AT5G41660, BG3, AT1G55040, APR3,
AT5G05140, AT2G12780, AT5G16230, SCRL15, UGT72E2, AT1G36330, AT1G53690, CUL1, AT3G27230, AT1G67250, AT3G57470, APD1, AT1G56385, AT1G61890, UGT71B8, LTPG1, EMB3131, AT3G21790, AT4G31190, AT2G13320, AT1G55630, AT3G13020, AT1G27090, AT5G18250, AT1G48780,
D6PK, AT4G14970, PAP13, AT2G19680, AT5G21060, AT5G62420, AT5G38520, AT4G12130, AT3G61480, AT3G08660, AT2G47870, HYR1, AT5G45730, AT5G13130, AT1G35950, ARF11, ABCC8, AT4G01575, AT2G38100, VATG3, AT2G27240, AT3G06778, AT5G28776, AT1G33590, AT1G32375,
AT4G27250, AT1G31300, SAUR15, AT1G67600, AT5G51590, LCR42, AT5G06360, AT1G07885, AT1G02952, MCM3, CPK21, DWA3, AT1G31990, PRA1.A3, NAP1;2, AT2G44920, AT1G19660, AT1G70780, AT5G25440, SCL33, CRCK1, EXO70H2, AT3G29080, AT1G53820, AT5G47310,
EXPA10, AT2G21630, La1, APG12B, HCF106, AT5G61590, FRS10, RLP27, CRK2, LBD20, AT3G10910, PYD4, NRPB9B, AT1G14970, AT4G27850, AT2G30230, AT5G56690, AT1G72890, CYP96A10, SNRK2.2, AT3G04480, AT4G32175, AT2G24696, AT1G22680, AT4G33145,
WEB1, AT1G76020, ACR6, AT5G66985, AT2G19150, AT3G15470, RR12, AT1G37090, AT3G09960, SDR4, AT4G02140, AT4G18720, NTRB, AT5G49220, AT1G51670, AT5G25580, AT3G27900, AT1G78400, PP7, AT3G45580, AT1G35220, AT3G24200, RWA1, YSL7, AT5G36230,
KAN3, AT2G41950, AT2G10210, AT3G16175, AT5G35800, B70, AT5G45230, AT2G35090, AT1G06645, AT1G49015, AT2G26940, AT5G62960, ACR1, AT5G38270, AAS, AGC2-1, CRK12, ALG10, AT2G29610, AT1G62820, AT2G27260, AT1G52191, AT1G02990, AT4G21650, AT5G01170,
AT3G62710, CPL2, AT2G22590, AT5G17590, AT1G19190, FAD2, AT3G15930, TBL41, AT1G02110, AT5G50120, AT3G08840, AT3G53890, NF-YA10, G6PD4, AT5G44530, FMN/FHY, AT5G16940, SMT1, EXPA8, AT5G56200, AT2G23450, AT5G56544, AT1G29570, AT1G66070, CYP89A5,
AT2G17110, AT3G24790, AT5G33380, AT1G64020, E1 ALPHA, LRS1, AT3G13030, AT2G32430, AT4G39830, GSL04, AT1G09470, AT3G29255, MEE39, AT1G09620, AT4G35360, AT5G01010, AT1G56180, PP2C5, AT5G06420, PUT2, DAC, chr31, PDIL2-3, AT1G38065, TMT2,
BBX9, TBL38, AT3G50390, RSL2, AT4G23840, AT3G26510, PBC2, AT2G13130, ATE2, MBD8, SMT2, AT4G07720, AHA10, GlcNAc1pUT2, AT5G47380, AT4G16070, UMAMIT35, AT1G54430, EMB2759, AT3G01030, GLR2.9, AT1G63960, AT2G36470, AT4G18870, AT5G40670,
AT3G24240, UCH3, AT3G59210, ABCF2, LNG1, AT5G26710, AT5G61570, AT3G01015, AT1G62055, AT1G70990, AT1G68160, AT5G39020, AT3G42796, AT5G61200, AT5G45030, AT3G20930, AT5G65685, AT3G46410, AT1G68330, PERK10, AT3G31720, AlaAT1, AT3G28200, AT5G18350, Kin3,
ATG18B, AT4G06552, TYRDC, AT5G54990, TT16, AT5G66050, AT4G15000, AT5G37474, AT5G42170, AT5G66960, AT3G17120, AT5G09820, BUG22, WRKY29, ARI6, CYP71B2, AT5G41109, AT1G28140, HEMG2, AT1G48745, AT4G32420, LPA2, AT4G11200, HMT2, FTRA1,
CPC, AT2G11820, AT1G76290, RPS11-BETA, SNF7.1, RTFL15, MLS, AT4G27435, ARF9, AT5G45650, SRS4, RAC3, SSN2, LZF1, SRD2, AT1G75730, EDS5, AT3G23510, AT4G34630, AT5G49500, AT2G44970, AT4G25885, AT1G73970, AT4G02370, AT4G03376,
AT1G32190, VRN2, AT5G11020, PTL, PFA-DSP2, AT1G54575, AT3G10060, SAC3B, AT3G21600, FAR5, AT1G17490, AT4G04790, GXM3, AT3G26040, AT1G62480, AT4G25320, RAD23A, AT2G22050, MAPKKK5, AT5G47250, AT3G02160, AT5G47700, EOL1, EMB2024, AT3G48120,
SK41, AT3G57840, AT2G21250, AT3G60080, MES16, AT5G33420, AT3G55350, PDLP6, CSLD6, AT5G04090, CIB5, AT1G50020, AT2G14510, AT5G15670, CBSX6, CRSH, AT3G01142, SCRL23, AT4G26540, PATL1, TRM25, AT4G36820, AT5G39990, scpl37, KPHMT1,
AT1G71090, AT5G63195, AT4G21216, AT3G14670, AT1G65010, GSL10, AT2G34030, AT5G15390, AT1G16820, AT5G44820, AGO4, AT4G09870, AT3G05540, PK1B, AT1G30600, AT4G16790, AT1G77138, BPC5, GNA1, EMB3144, AT5G49120, MAP1C, AT3G01516, AT1G59833, AT4G32272,
AMT1;4, AT5G67430, AT3G59890, AT4G07915, BT4, AT1G22030, NPY4, AT5G23700, BLH2, AT1G42470, AT3G22730, ACO2, AT1G48590, AT1G01130, AT4G03260, TPR8, AT2G28140, AT5G62550, AT1G03350, HMG1, AT5G54630, PIL1, CYP81G1, AT5G01740, CLE45,
FUT8, WDR55, AT1G47765, AT1G65950, AT4G17350, TBL8, ATAUX2-11, AT5G13310, AT5G32136, UMAMIT1, HMGB1, AT4G23364, AT1G42420, AT2G01680, AT1G69950, AT2G35742, AT4G25210, AT3G25210, AT2G24230, AT1G77600, AT1G53290, AT1G35120, AT4G08872, AT5G39240, AT2G23360,
AT5G27490, AT3G49744, ZW2, MES12, AT4G39300, AT5G34903, AT3G60260, AT3G42182, AT1G29830, AT4G37690, BIA1, AT2G20605, ELP6, AT3G43310, SOB5, AT1G05080, EIF4E, AT2G11240, CRR7, AT2G19260, HB21, AT3G61980, AT3G27090, AT2G45220, AT5G21910,
AT3G04820, AT3G20240, TET9, AT1G56720, ET2, SBP3, THO7, CRF2, AT3G27570, AT2G09992, AT3G17030, LGT5, AT4G32950, AT4G02930, NAC076, ARF1A1C, NIP2;1, RLP54, MS5, AT3G49162, AT4G22960, FBD1, emb1967, AT3G15536, Tic22-III,
AT3G21810, AT1G75610, AT3G60245, ERF1, AT1G23149, EDA30, MSH7, GOX3, AT1G29041, OEP16-3, SYN3, PAI3, AT5G23903, TTA1, AT5G42740, AT3G11560, AT5G63130, AT3G55300, AT3G15590, AT1G14330, DUR3, AT1G08410, UVH6, TK1b, AT5G58660,
AT2G32840, DYL1, KT2/3, AT1G21000, AT5G42190, AT5G17725, WRKY27, APR1, BGLU15, CPL3, CaS, KAK, AGL103, PUB43, BRI1, AT1G80520, NF-YC1, AT4G22280, LAS, AT4G10210, AT3G11165, AT4G15953, AT2G21460, ATPC1, CAN,
AT1G28350, CPSF100, MED8, AT4G07770, AT1G21140, SPCH, CIPK19, AT5G46070, KUP11, AT1G54770, AtATG18a, AT5G51170, STOP1, AT4G39590, AT1G23610, AT1G49220, AT2G20635, AT3G10980, AT2G13274, WRKY12, AT5G31719, AT4G30450, CXIP1, ASD1, AT4G21880,
AT1G43997, AT3G46770, AT1G57775, STP12, MKK3, AT1G35183, AT3G14870, AT4G18940, AT3G10116, D6PKL1, AT1G57610, AT5G28065, ATX1, LCR30, AT5G14140, AT3G02820, SHI, PHB3, AT1G51870, AT3G16210, AT1G15165, AT3G63095, AT1G78310, AT4G23970, AT1G22470,
CKX3, EXPA15, MYB63, GRF1, SNRK2-8, SIB1, NAT12, AT2G37420, AT5G35460, AT5G50450, PRE5, AT1G20380, AT1G09170, AT3G03405, TAS1B, AT3G60520, AT4G00250, AT3G02250, HB23, AT4G35130, AT4G27300, AT5G56440, SAUR68, SMC5, AT5G08750,
AT3G30841, AT3G18230, CMPG2, MIR172a, AT5G20180, AT4G35750, AT5G16680, AT3G29740, AT2G12325, AT4G06496, SCL14, AT3G10430, AT2G30600, AT1G11170, AT5G46920, AT5G52880, AT5G22070, AT1G31530, CYP71B25, TPR12, AT5G39540, AT1G62680, HTB9, AT2G41451, AT2G43460,
BASS2, CKI1, AT3G42186, AT5G01290, AT5G35732, PRP4, AT1G67880, AT1G55546, AT5G13920, PUM16, AT4G13120, AT1G12080, AT3G43420, AT1G31780, AT4G26950, AT5G22090, AT1G54700, AT5G43120, AT1G73480, AT5G35050, AT2G16250, TBP1, AT1G08125, AT3G26100, CAB1,
AT3G29070, AT3G42350, AT4G39780, AT1G36925, MIR168b, AT4G37850, AT3G57540, LOX5, AT4G15430, AT4G32340, AT5G27905, AT1G23240, GYRA, AT5G39350, HK3, RGF3, BSU1, AT5G36130, AT1G75090, AT3G03170, MUG1, A/N-InvD, PRXQ, NRPA1, AT3G58830,
AT4G18220, KUP9, TRM14, AT2G41225, AT5G12970, AT4G20430, PYR1, SPL, CYP702A5, MYA1, RS41, AT5G03060, AT3G47875, APT4, AT2G42640, NF-YA7, FLA2, AT1G68410, CKL6, AT3G29033, AT4G21110, TRX z, RNS1, MBD3, AT3G52705,
AT3G24850, TAS2, AT5G19570, GRIK2, AT1G74620, AT5G24460, AT3G11180, AT3G48195, AT1G12020, AT4G19940, AZG1, LYK3, ABCC12, AT3G46384, COX10, AGL79, AT1G48268, AT1G53625, VAM3, AT3G28680, AT2G37290, AT2G05500, AT4G00525, AT5G51780, PLDP2,
AT3G44755, DEL1, AT1G67530, TBL36, AT1G20490, MLO13, GSH2, AT3G23750, MC5, AT1G63770, AT4G01150, MYB111, AT3G13432, ABCC2, ABCC15, NRP1, AT3G54790, AT3G43610, MYB62

Transcription factor: AT4G37180
